DisGeNET
Organism: Homo sapiens
Source: Enrichr
Each entry lists genes associated with a disease.

Generalized amyloid deposition: GSN, CST3, APOA1, B2M, LYZ, FGA
Generalized hypopigmentation of hair: ACD, DKC1, TERT, TINF2, PARN, RTEL1
Generalized osteosclerosis: CLCN7, LRP5, PTH1R, SOST, LEMD3
Generalized tonic-clonic seizures with focal onset: SLC22A5, EPM2A, LGI1, RELN, SLC12A5, NHLRC1, SCN2A
Genitourinary Neoplasms: HSP90AA1, CDKN2A, WNT7A, BCL2, XAF1, GATA3, TP53
Genomic Instability: SULT1A1, FBXW7, CCND1, SPRTN, SIRT1
Germ cell neoplasia: AR, CRIPTO3, AZF1, CRIPTO, MDM2
Giant cell carcinoma of lung: MYC, PLAU, KRAS, DNMT1, EGFR
Giant platelet (morphologic abnormality): ABCG8, ITGA2B, SLC35A1, ITGB3, MYH9, CD36, ABCG5
Gingival Recession: IL1A, DSP, IL1B, C1R, CTSC
Glaucoma of childhood: FOXC1, GJA1, PXDN, CYP1B1, MYOC, PAX6, PITX2
Globe retraction and deviation on adduction: CREBBP, SALL4, ARX, EP300, CHN1, PIEZO2
Glomerulocystic kidney disease: MUC1, HNF1B, UMOD, LBX1, PKD2, TAFAZZIN, GLIS3
Glomus Jugulare Tumor: NOTCH1, MIR34A, SDHAF2, SDHD, SDHB, SDHC
Glucocorticoid-remediable aldosteronism: POMC, CYP11B2, CYP11B1, LITAF, REN, AGT, LPA
Glutaric acidemia: SYCE2, ETFA, ETFDH, ETFB, GCDH
Glutaric aciduria: HMGCL, ETFA, ETFDH, ETFB, D2HGDH, SUGCT, GCDH, DNAJC19
Gluten sensitivity: IL17A, TGM2, IGFALS, CD48, TGM6, HLA-DQA2, SOD1, HLA-DQA1
Glycogen Storage Disease Type III: G6PC1, MADD, AGL, GBE1, PYGL, OLIG1
Glycogen Storage Disease Type IIb: LAMP2, LAMP3, VMA21, PRKAG2, LSAMP, APRT
Glycogen Storage Disease Type IV: COL1A2, DES, KCNJ6, KCNJ12, GBE1, RBCK1, KCNJ2, KCNJ3
Glycogen Storage Disease Type VI: CDKN2A, VWF, PYGL, TET2, ENO2, GCG, EVPL, JAK2
Glycogen storage disease type Ia: ARSA, G6PC1, G6PC3, VWF, CTNNB1, APOE, SLC37A4, APOB
Gonadal Dysgenesis, 46,XX: NR5A1, PSMC3IP, FANCL, NUP107, FSHR, BMP15, SPIDR
Gonadotropin-Resistant Ovary Syndrome: NR5A1, WT1, XPNPEP2, FMR1, FSHR, CYP2C19, NFE2L2
Grade III Chondrosarcoma: CDK4, SMAD1, MYC, PVT1, ENG, HIF1A, MDM2
Gram-Negative Bacterial Infections: TLR2, CHIT1, CRP, IL6, TAS2R38, CD14, RNASE3, TLR4
Gram-Positive Bacterial Infections: CXCL8, TLR2, MYD88, IRAK4, RNASE3, SIRT1, MBL2
Grammar-specific speech disorder: C9orf72, GRN, VCP, MAPT, CHMP2B, PSEN1, TREM2, TMEM106B
Granular Dystrophy, Corneal: FAS, TGFBI, FN1, KRT12, VSX1
Granuloma Annulare: IL1B, MMP12, TNC, BRAF, GLI1
Grey eyebrow: EDNRB, EDN3, KIT, SNAI2, MITF, SOX10, PAX3
Grey eyelashes: EDNRB, MLPH, EDN3, KIT, SNAI2, MITF, SOX10, PAX3
Gyrate Atrophy: OAT, PRKAA2, ARG2, ST8SIA4, PRKAB1, PRKAA1, RNASE1
HEMANGIOMA, CAPILLARY INFANTILE: ANTXR1, HEMC, FLT4, KDR, TIMP1
HEPATIC LIPASE DEFICIENCY (disorder): HMGCL, CETP, LIPC, LDLR, APOB
HERMANSKY-PUDLAK SYNDROME 2: GOLPH3, AP3D1, BHLHE22, AP3B1, TFF1
HERMANSKY-PUDLAK SYNDROME 3: HPS1, HPS3, AP3B1, TFF1, CP
HHH syndrome: OAT, SLC25A2, SLC25A29, ORC1, SLC25A15
HIP DYSPLASIA, BEUKES TYPE: FLCN, TSC1, BHD, UFSP2, SSH2
